Organism: Homo sapiens
Source: Probes & Drugs

Targets (7):
- DRD2 (dopamine receptor D2): antagonist; biochemical pActivity 8.92
- HRH1 (histamine receptor H1): antagonist; biochemical pActivity 9.8
- HTR1A (5-hydroxytryptamine receptor 1A): agonist; biochemical pActivity 8.15
- HTR1B (5-hydroxytryptamine receptor 1B): agonist; biochemical pActivity 8.1
- HTR1D (5-hydroxytryptamine receptor 1D): agonist; biochemical pActivity 8.4
- HTR1E (5-hydroxytryptamine receptor 1E): agonist; biochemical pActivity 8.0
- HTR2A (5-hydroxytryptamine receptor 2A): antagonist; biochemical pActivity 10.22

Compound: ASENAPINE
